# zbtb12

Organism: Danio rerio
Source: FishEnrichr library GO Biological Process 2018
Set type: genes annotated to a Gene Ontology biological process

Genes (53):
ccnh, myod1, per1b, zgc:113279, fstl1a, ccnk, ebf1b, per1a, sox11a, gata6, ccnt2a, foxi3a, epc2, gata5, hif1aa, e2f7, hif1al, insm1b, insm1a, hhex, bmi1a, smarcb1a, hif1ab, e2f8, med19a,
erfl1, erfl3, rarab, abrab, si:ch211-117k10, bmi1b, ccnt2b, loxl2b, supt20h, si:ch211-130m23, bmp8a, gata4, raraa, loxl2a, LOC100334756, batf3, ccnc, abraa, ddit3, kdm1a, foxi3b, zdhhc13, med19b, sp3b, fstl1b,
ankrd2, sp3a, sox11b
